Gene set: pronephric duct morphogenesis (GO:0039023)
Species: Danio rerio
Database: FishEnrichr library GO Biological Process 2018
Set type: genes annotated to a Gene Ontology biological process

Genes (9):
inpp5b, stx16, slc12a3, tbx16, irx3b, trim32, glis2b, ift56, aldh1a2
